# desmosome

Organism: Xenopus laevis
Source: Gene Ontology annotations
Aspect: cellular component
Evidence codes: IEA electronic annotation; ISS sequence or structural similarity

A cell-cell junction in which: on the cytoplasmic surface of each interacting plasma membrane is a dense plaque composed of a mixture of intracellular anchor proteins; a bundle of keratin intermediate filaments is attached to the surface of each plaque; transmembrane adhesion proteins of the cadherin family bind to the plaques and interact through their extracellular domains to hold the adjacent membranes together by a Ca2+-dependent mechanism.

Genes annotated directly (2):
- cdh2.L (cadherin 2 L homeolog): located in, ISS; IEA
- jup.S (junction plakoglobin S homeolog): located in, ISS; IEA

Genes annotated directly: located in, IEA (15):
dsg2.L, pnn.L, pnn.S, dsc3.L, pkp1.S, ppl.L, pkp2.L, cdh2.S, klhl24.L, dsg2.S, dsc3.S, pkp1.L, dsp.L, ppl.S, cdh1.S

Further genes annotated to more specific terms (2):
actn1.L, actn1.S

Identifier: GO:0030057
Synonyms: macula adherens; spot desmosome
Parent terms: is a cell-cell junction
Child terms with annotated genes: outer dense plaque of desmosome (2); inner dense plaque of desmosome (2)
